Gene list: TG(20:1(11Z)/22:2(13Z,16Z)/20:1(11Z))
Species: Homo sapiens
Database: Harmonizome dataset HMDB Metabolites of Enzymes
Link: http://www.hmdb.ca/metabolites/HMDB50680
Set type: metabolite
Association: protein-metabolite associations by manual literature curation
Measurement: association by literature curation

Genes (34):
APOA1 APOA4 APOA5 APOB APOC3 APOE CD36 CEL CES1 CETP CPT1A CPT1B CPT2 DGAT1 DGAT2 LIPA LIPC LIPE LIPF LIPG LPL MGLL MOGAT1 MOGAT2 MOGAT3
MTTP P4HB PLB1 PNLIP PNLIPRP1 PNLIPRP2 PNPLA3 PNPLA4 SLC27A1
